negative regulation of gene expression (GO:0010629)
Drosophila melanogaster, FlyEnrichr library GO Biological Process GeneRIF Predicted zscore

Set type: genes predicted for the term from their co-expression with genes already linked to it

Genes (33):
fs(1)h, CtBP, Src42A, pum, Fak, Mrtf, S6kII, Wnt5, jing, N, dlg1, S, PlexB, Eph, aPKC, ed, AGO1, Psi, psq, Cap-H2, shg, fz2, EcR, sd, InR,
emc, Sxl, DCP2, dlp, spen, fz, Tollo, tara
